regulation of barbed-end actin filament capping
Danio rerio, Gene Ontology annotations

Any process that modulates the frequency, rate or extent of barbed-end actin filament capping.

Identifier: GO:2000812
Synonyms: regulation of barbed-end actin capping activity; regulation of barbed-end F-actin capping activity; regulation of plus-end actin filament capping activity; regulation of plus-end F-actin capping activity
Parent terms: is a regulation of actin filament polymerization; is a regulation of actin filament depolymerization
Regulates: regulates barbed-end actin filament capping
Child terms with annotated genes: negative regulation of barbed-end actin filament capping (1)
Aspect: biological process
Evidence codes: IBA biological aspect of ancestor

Genes annotated directly (1):
- mtpn (myotrophin): involved in, IBA

Further genes annotated to more specific terms (1):
cracd
